Cell type: Ly6c+ monocyte, Blood
Species: Mus musculus
Database: CellMarker 2.0
Papers: Spatial reconstruction of immune niches by combining photoactivatable reporters and scRNA-seq. Science (New York, N.Y.) 2017 (PMID 29217582)
Tissue: Blood
Condition: normal

Marker genes (3):
- Lyz2 (lysozyme 2): single-cell sequencing (PMID 29217582)
- S100a4 (S100 calcium binding protein A4): single-cell sequencing (PMID 29217582)
- Ccr2 (C-C motif chemokine receptor 2): single-cell sequencing (PMID 29217582)
